Abnormal Thymus Medulla Morphology MP:0002375
Mus musculus, Enrichr library MGI Mammalian Phenotype Level 4 2024

Set type: genes associated with a phenotype
Resource: http://www.informatics.jax.org/

Genes (18):
- Aire (autoimmune regulator)
- Atcay (ATCAY kinesin light chain interacting caytaxin)
- Bcl11b (B cell leukemia/lymphoma 11B)
- Fas (Fas cell surface death receptor)
- Hivep2 (human immunodeficiency virus type I enhancer binding protein 2)
- Ikzf1 (IKAROS family zinc finger 1)
- Jag2 (jagged 2)
- Jak3 (Janus kinase 3)
- Lrfn2 (leucine rich repeat and fibronectin type III domain containing 2)
- Lrrc8a (leucine rich repeat containing 8A VRAC subunit A)
- Lta (lymphotoxin A)
- Ltbr (lymphotoxin B receptor)
- Map3k14 (mitogen-activated protein kinase kinase kinase 14)
- Rassf5 (Ras association (RalGDS/AF-6) domain family member 5)
- Zfp36 (zinc finger protein 36)
- Runx1 (runt related transcription factor 1)
- Themis (thymocyte selection associated)
- Twist2 (twist basic helix-loop-helix transcription factor 2)
